Organism: Homo sapiens
Source: DSigDB
Evidence: text mining of abstracts

Genes named with it (4):
- CYP2C8 (cytochrome P450 family 2 subfamily C member 8): PMID 20459744, 20459744, 20459744, 23777987, 23777987, 23777987
- EFS (embryonal Fyn-associated substrate): PMID 23178543, 23085832, 21474302, 20062091, 23376820
- PR@: PMID 22549444, 20205253, 23456656, 21928053, 22306735
- USO1 (USO1 vesicle transport factor): PMID 21478920, 21151186, 20062091, 21904377, 19668237

Compound: thiotepa
